Organism: Sus scrofa
Source: Gene Ontology annotations
Aspect: biological process
Evidence codes: ISS sequence or structural similarity

Genes annotated directly (1):
- F1RTW1: involved in, ISS

GO term: negative regulation of amniotic stem cell differentiation
Any process that stops, prevents or reduces the frequency, rate or extent of amniotic stem cell differentiation.
Identifier: GO:2000798
Parent terms: is a negative regulation of mesenchymal stem cell differentiation; is a regulation of amniotic stem cell differentiation
Regulates: negatively regulates amniotic stem cell differentiation
